Organism: Mus musculus
Source: MSigDB 2026.2.Mm, GO biological process

Members (6):
Hnf1a, Slc5a2, Slc5a4b, Slc5a4a, Slc5a1, Ctns

Gene list: GOBP_RENAL_D_GLUCOSE_ABSORPTION
renal D-glucose absorption
Exact source: GO:0035623
